propionyl-CoA biosynthetic process (GO:1902860)
Mus musculus, miEAA, GO Annotations indirect mature

microRNAs (11):
mmu-miR-295-3p, mmu-miR-150-5p, mmu-miR-105, mmu-miR-127-3p, mmu-miR-302b-3p, mmu-miR-294-3p, mmu-miR-380-3p, mmu-miR-302d-3p, mmu-miR-5127, mmu-miR-302a-3p, mmu-miR-291a-3p
